Organism: Mus musculus
Source: SMPDB, Enrichment Map gene sets
Note: members projected from human orthologs

Genes (25):
Slc6a2 Chrna4 Atp1a2 Drd1 Atp1b1 Chrnb2 Oprm1 Kcnd2 Cacna2d2 Cacnb1 Slc6a3 Pomc Atp1b2 Grin1 Atp1a3 Pcsk2 Adra1a Atp1a1 Cacna1a Slc6a4 Grin2a Atp1b3 Scn10a Scn1b Htr1a

Pathway: Neuron Function
Identifier: SMP0000224
